Organism: Homo sapiens
Source: Harmonizome dataset HMDB Metabolites of Enzymes
Set type: metabolite
Association: protein-metabolite associations by manual literature curation
Measurement: association by literature curation

Genes (16):
ABCB1, CHRNA10, CYP19A1, CYP1A2, CYP2B6, CYP2C18, CYP2C19, CYP2C8, CYP2C9, CYP2D6, CYP3A4, CYP3A5, CYP3A7, GRIN3A, OPRD1, OPRM1

Gene set: Methadone
A ketone that is heptan-3-one substituted by a dimethylamino group at position 6 and two phenyl groups at position 4. (Chemical Entities of Biological Interest Ontology, CHEBI_6807)
Link: http://www.hmdb.ca/metabolites/HMDB14477
